# k15

Organism: Homo sapiens
Source: Harmonizome dataset GeneRIF Biological Term Annotations
Set type: biological term
Association: gene-biological term associations from literature-supported statements describing functions of genes
Measurement: association by literature curation

Genes (7):
CHUK ITSN2 KRT15 MAP3K14 RCAN1 RNF168 VEGFA
